Organism: Mus musculus
Source: miEAA, miRWalk GO mature

microRNAs (16):
- mmu-miR-26a-5p
- mmu-miR-340-5p
- mmu-miR-149-5p
- mmu-miR-19b-3p
- mmu-miR-219a-5p
- mmu-miR-222-3p
- mmu-let-7b-5p
- mmu-miR-221-3p
- mmu-miR-124-3p
- mmu-miR-223-3p
- mmu-miR-150-5p
- mmu-miR-541-5p
- mmu-miR-31-5p
- mmu-miR-26b-5p
- mmu-miR-362-5p
- mmu-miR-494-3p

microRNA set: GO0060326 cell chemotaxis
